Organism: Homo sapiens
Source: Harmonizome dataset DisGeNET Gene-Disease Associations
Set type: disease
Association: gene-disease associations curated from genetic association studies
Measurement: genetic association by data aggregation from genome-wide association and other genetic association studies

Genes (90):
MME, IL6, SARS2, ATF6, PGLYRP3, IL17A, CFH, F2RL1, SLC5A5, IRF3, AHSA1, SCN1A, RIDA, KRT10, NCKIPSD, RPL10, LSAMP, EIF2AK3, IFNA13, GORASP1, PLA2G6, ATP4A, ERN1, IFNG, IL1RAP,
CCDC88A, RELA, SLC5A2, ENAH, CRK, APOH, DDX1, PLA2G2A, CDSN, TNF, ANPEP, CTSA, PLB1, ATP12A, MAPK8, WNK1, AHI1, SPI1, PRRT2, SARS1, ZBTB46, IFNB1, IFNA1, CDC42, FUT2,
RNF19A, YWHAZ, SH2D3C, CDK2AP1, CBLIF, IL22, RB1, CAT, PLXNA1, STX2, ACAD8, SCN1B, ST8SIA2, MAPK1, SYT1, SIGLEC8, PDP1, ASZ1, LAMP3, EGFR, IRGM, TFRC, RTN2, GRAP2, MARCHF1,
ATG16L1, NBEAL1, LPA, AIMP2, CRP, PABPC1, CPE, POLDIP2, PLA2G1B, XBP1, CCN3, VTN, MAPK14, BCAR3, PRSS57

Gene set: Gastroenteritis
A gastrointestinal system infectious disease that involves inflammation of the lining of the stomach and small and large intestines, which is caused by viruses, bacteria, or parasites. Chemicals and drugs also cause gastroenteritis. The symptoms include diarrhea, loss of appetite, nausea, vomiting, cramps, and discomfort in the abdomen. (Human Disease Ontology, DOID_2326)
Link: https://www.disgenet.org/browser/0/1/0/C0017160
